Set: abnormal glutamate-mediated receptor currents
Species: Mus musculus (genes given as human orthologs)
Database: Harmonizome dataset MPO Gene-Phenotype Associations
Description: change in the measured amplitude, current density or duration of response to stimulation of glutamatergic receptors (Mammalian Phenotype Ontology, MP_0002886)
Link: http://www.informatics.jax.org/searches/Phat.cgi?id=MP:0002886
Set type: phenotype
Association: gene-phenotype associations from phenotyping studies of knockout mice
Measurement: association by various assays depending on phenotype

Genes (44):
- ADARB1 (adenosine deaminase RNA specific B1)
- AKAP5 (A-kinase anchoring protein 5)
- ARC (activity regulated cytoskeleton associated protein)
- ATAD1 (ATPase family AAA domain containing 1)
- CACNB3 (calcium voltage-gated channel auxiliary subunit beta 3)
- CACNG2 (calcium voltage-gated channel auxiliary subunit gamma 2)
- CACNG8 (calcium voltage-gated channel auxiliary subunit gamma 8)
- CNIH2 (cornichon family AMPA receptor auxiliary protein 2)
- DAPK1 (death associated protein kinase 1)
- DHCR7 (7-dehydrocholesterol reductase)
- DLG4 (discs large MAGUK scaffold protein 4)
- DLGAP3 (DLG associated protein 3)
- EFNA3 (ephrin A3)
- EPS8 (EGFR pathway substrate 8, signaling adaptor)
- FABP7 (fatty acid binding protein 7)
- FOSB (FosB proto-oncogene, AP-1 transcription factor subunit)
- GNAQ (G protein subunit alpha q)
- GRIA1 (glutamate ionotropic receptor AMPA type subunit 1)
- GRIA2 (glutamate ionotropic receptor AMPA type subunit 2)
- GRIA4 (glutamate ionotropic receptor AMPA type subunit 4)
- GRIK1 (glutamate ionotropic receptor kainate type subunit 1)
- GRIK2 (glutamate ionotropic receptor kainate type subunit 2)
- GRIN1 (glutamate ionotropic receptor NMDA type subunit 1)
- GRIN2A (glutamate ionotropic receptor NMDA type subunit 2A)
- GRIN2B (glutamate ionotropic receptor NMDA type subunit 2B)
- GRIN2C (glutamate ionotropic receptor NMDA type subunit 2C)
- KALRN (kalirin RhoGEF kinase)
- KIF17 (kinesin family member 17)
- LGI1 (leucine rich glioma inactivated 1)
- MAPK8IP1 (mitogen-activated protein kinase 8 interacting protein 1)
- MAPK8IP2 (mitogen-activated protein kinase 8 interacting protein 2)
- NLGN3 (neuroligin 3)
- PIP5K1C (phosphatidylinositol-4-phosphate 5-kinase type 1 gamma)
- PPP1R9B (protein phosphatase 1 regulatory subunit 9B)
- RPS6KA3 (ribosomal protein S6 kinase A3)
- SERPINE2 (serpin family E member 2)
- SHANK3 (SH3 and multiple ankyrin repeat domains 3)
- SLC17A6 (solute carrier family 17 member 6)
- SLC6A9 (solute carrier family 6 member 9)
- STX1B (syntaxin 1B)
- SYNGAP1 (synaptic Ras GTPase activating protein 1)
- TNFRSF1A (TNF receptor superfamily member 1A)
- TNFRSF1B (TNF receptor superfamily member 1B)
- WASF1 (WASP family member 1)
